# prostaglandin receptor activity

Organism: Danio rerio
Source: Gene Ontology annotations
Aspect: molecular function
Evidence codes: IEA electronic annotation

Combining with a prostaglandin (PG) to initiate a change in cell activity.

Genes annotated directly (3):
- ptger3 (prostaglandin E receptor 3 (subtype EP3)): enables, IEA
- ptger4a (prostaglandin E receptor 4 (subtype EP4) a): enables, IEA
- ptger4b (prostaglandin E receptor 4 (subtype EP4) b): enables, IEA

Further genes annotated to more specific terms (4):
ptger1c, ptger2b, ptgir, ptgfr

Identifier: GO:0004955
Parent terms: is a prostanoid receptor activity
Child terms with annotated genes: prostaglandin E receptor activity (4); prostaglandin F receptor activity (2); prostacyclin receptor activity (1)
